Organism: Homo sapiens
Source: Harmonizome dataset PFOCR Pathway Figure Associations 2023
Set type: pathway

Genes (9):
CCNE2, ATR, FANCG, CDC34, TP53, CDKN2A, CCNG2, RBBP8, RB1

Gene list: PMC3171365__F2
Bayesian network fits for mutation data for cycle checkpoint II pathway using (a) Minimum Spanning Tree algorithm (maximum indegree of 1); (b) Bayesian Information Criterion (maximum indegree of 2) (Pathway Figure Optical Character Recognition, )
Study: PMC3171365
Link: https://pfocr.wikipathways.org/figures/PMC3171365__F2.html
